# histone exchange (GO:0043486)

Organism: Caenorhabditis elegans
Source: WormEnrichr library GO Biological Process GeneRIF Predicted zscore
Set type: genes predicted for the term from their co-expression with genes already linked to it

Genes (200):
aap-1 ani-2 apc-1 apc-17 aspm-1 athp-1 athp-2 atl-1 atm-1 B0001.2 B0250.7 B0511.12 bath-1 bath-11 bath-12 bath-14 bath-19 bath-21 bath-34 bath-7 bltp-2 bmk-1 btb-20 btf-1 C08F8.3
C09D4.4 C16A11.3 C16A11.4 C16A11.5 C16C8.21 C18H2.2 C27F2.7 C28A5.1 C30G12.6 C46C2.3 C50F2.2 cas-2 cep-1 citk-2 clk-2 coh-4 D1044.6 dcr-1 ddx-19 dna-2 dog-1 dom-3 drh-3 duo-1 duo-3
ect-2 ego-1 F01G4.4 F14D2.8 F26G1.1 F52C6.3 F54D10.4 F54E12.2 F55A11.4 F57C9.4 F59H6.2 fbxa-121 fbxa-193 fbxa-197 fbxa-198 fbxa-203 fbxa-207 fbxa-212 fbxa-217 fbxc-43 fcd-2 gcn-2 gei-6 glh-3 glp-1
gly-14 gon-4 gsox-1 H04D03.2 H05L14.2 hcp-1 hcp-2 hcp-4 herd-1 heri-1 him-1 hira-1 hpo-40 hrde-1 hrpk-2 htp-3 immt-2 ints-2 ints-7 isw-1 K05C4.4 K06B9.4 K09D9.12 K11H3.4 K11H3.8
K12D12.5 klp-19 lex-1 lrg-1 M116.5 M162.9 mel-28 met-2 mip-1 mip-2 morc-1 mre-11 msh-2 msh-5 msh-6 mut-7 nefr-1 nmy-2 nop-1 nos-1 npp-10 npp-14 npp-15 npp-21 npp-3
npp-6 parg-1 parn-1 parp-1 pid-4 pid-5 plk-2 pold-1 pole-1 polq-1 ppw-2 prg-1 puf-8 R07B7.2 R119.1 R11A8.1 rad-50 rad-54.L rcor-1 rga-3 rmh-1 rod-1 rpc-1 rrf-3 rtel-1
sas-1 scc-1 scc-3 sdha-2 sep-1 set-24 set-5 slfl-4 smc-4 smc-5 smc-6 smg-3 smgl-2 snpc-4 spd-5 syp-5 T07C4.3 T23H2.3 T26A5.2 tbcd-1 tim-1 tpp-2 trr-1 ubr-5 vps-8
W06A11.4 W09D6.1 wago-1 wee-1.3 wrn-1 xpc-1 xpf-1 Y119C1A.1 Y35H6.3 Y37H2A.18 Y37H2A.7 Y48G1BL.5 Y48G1BM.8 Y53C10A.1 Y57A10A.1 Y57A10A.2 Y57A10A.4 Y57A10A.5 Y57A10A.7 ythc-2 zim-3 znfx-1 ztf-1 ztf-20 zyg-9
